# regulation of erythrocyte differentiation

Organism: Homo sapiens
Source: Harmonizome dataset GO Biological Process Annotations 2025
Set type: biological process
Association: gene-biological process associations from curated gene annotations
Measurement: association by literature curation

Any process that modulates the frequency, rate or extent of erythrocyte differentiation. (Gene Ontology, GO_0045646)

Genes (39):
ABCB10, ACVR1B, ACVR2A, ANKRD54, BRD1, CDK6, ETS1, FOXO3, GATA1, GLUL, HIF1A, HMGB2, HOXA5, HSPA1A, HSPA1B, HSPA9, INHBA, LDB2, LYN, MAFB, MAPK11, MAPK14, MBD4, MIA3, MIMS2,
NCKAP1L, P4HTM, PRKDC, PRMT1, RHEX, SPI1, STAT1, STAT3, STAT5B, TAL1, ZFP36, ZFP36L1, ZFPM1, ZNF16

Link: http://amigo.geneontology.org/amigo/term/GO:0045646
